Gene set: GOBP_RESPONSE_TO_MERCURY_ION
Species: Homo sapiens
Database: MSigDB 2026.2.Hs, GO biological process
Description: response to mercury ion
Exact source: GO:0046689

Members (10):
JUND, TAT, PGAM2, BSG, AQP2, SLC34A1, SLC39A8, AQP1, ALAD, PARK7
